Organism: Homo sapiens
Source: miEAA, HMDD precursor

microRNAs (9):
- hsa-mir-769
- hsa-mir-513b
- hsa-mir-19b-1
- hsa-mir-19a
- hsa-mir-92a-1
- hsa-mir-18a
- hsa-mir-17
- hsa-mir-20a
- hsa-mir-1321

microRNA set: Pediatric Glioma
